Transcription factor: ZNF30 (zinc finger protein 30)
Species: Homo sapiens
Database: ChEA3 tissue library, liver
Content: genes co-expressed with the factor in samples of this tissue

Co-expressed genes (300):
LYG1, DDX43, ZNF18, NOXO1, ZBTB49, ZNF572, ARPC4-TTLL3, CUTC, PSME1, TMEM59, CATSPER3, RNF25, CHURC1-FNTB, AC002985.3, EIF1P7, PMF1-BGLAP, ZNF223, RP11-762I7.5, DOLPP1, PRRG2, ZNF540, LOC102724594, MTIF3, INMT-MINDY4, AUP1,
AIMP1, THUMPD2, PARD6A, CES1P1, AIFM1, AURKC, SPAG7, LBHD1, NUBP1, ZNF600, CTC-260E6.2, MTMR14, DHX40P1, NSMCE4A, AC008074.1, C9orf43, MRPS22, ASIP, COX7A2, RP13-359K18.1, RP11-147B8.2, MRPL57P1, ABC9-43961700F1.1, AC004866.1, AC005042.1,
AC006133.3, AC006499.9, AC007322.5, AC008622.1, AC008641.1, AC009121.1, LINC03052, AC010086.5, AC010154.2, AC010518.3, AC011380.1, AC012363.1, AC015818.6, AC016734.1, AC018902.1, AC022210.1, AC023274.4, AC026449.1, AC027124.3, AC055866.1, AC063956.1, AC063956.2, AC069157.1, AC069499.1, AC073130.2,
AC091304.1, AC098784.1, AC104581.1, AC105009.1, AC107399.1, AC126407.1, AC137675.1, AF196972.10, AL049872.1, AL135842.1, AL138751.1, AL158839.1, AL162426.1, AL356135.1, AP001888.1, BPY2DP, CDY11P, CDY12P, CDY13P, CDY14P, CDY17P, CDY23P, CDY2B, CDY3P, CDY5P,
CDY8P, CDY9P, CH17-184J24.2, CH17-184J24.3, CH17-184J24.4, CH17-184J24.5, CH17-220P3.1, CH17-220P3.2, CH17-220P3.3, CH17-223I5.10, CH17-223I5.7, CHEK2P4, COTL1P2, CR759815.1, CR847794.1, CT476828.15, CT476828.7, CT476828.8, CTD-2031P19.4, CTD-2526L21.2, CTD-3093M3.1, CTD-3216D2.4, DASS-23B5.2, DASS-397D15.5, DEFB108A,
DEFB114, DLGAP5P1, DNAJC19P2, DNAJC19P3, DUX4L1, DUX4L2, DUX4L21, DUX4L3, DUX4L5, DUX4L6, FABP5P13, FAM90A22, FCF1P9, GU182339.6, GU182343.5, GU182353.5, GU182354.3, GU182354.5, GU182355.5, GU182358.3, HCG19P, HLA-N, HSFY6P, HSFY7P, HSFY8P,
IGHD1-1, IGHD1-14, IGHD1-20, IGHD1-26, IGHD1-7, IGHD1OR15-1A, IGHD1OR15-1B, IGHD2-21, IGHD2OR15-2A, IGHD2OR15-2B, IGHD3OR15-3A, IGHD3OR15-3B, IGHD4-11, IGHD4-17, IGHD4-23, IGHD4-4, IGHD4OR15-4A, IGHD4OR15-4B, IGHD5-12, IGHD5-18, IGHD5-24, IGHD5-5, IGHD5OR15-5A, IGHD5OR15-5B, IGHD6-13,
IGHD6-19, IGHD6-25, IGHD6-6, IGHD7-27, IGHV1OR16-2, IGHVII-15-1, IGHVII-62-1, IGHVII-65-1, IGHVIII-22-2, IGHVIII-5-1, IGHVIII-67-2, IGKV2D-19, IGKV2D-36, IGKV3D-34, IGLV3-31, IGLVI-42, IGLVVII-41-1, KB-1582A10.2, KRT18P53, KRTAP9-10P, KSR1P1, LL22NC03-23C6.15, MICG, MRPS16P3, MTCO1P56,
MTCO2P3, MTND1P1, MTND2P3, MTND3P3, MTND4LP19, MTND6P1, NDUFA5P7, NEK4P1, NMTRS-TGA3-1, OR11H2, OR1M4P, OR2N1P, OR2U2P, OR4A42P, OR4K13, OR51C4P, OR8I1P, PNPLA4P1, PRAMEF29P, RAB9AP5, RBBP4P6, RBMY2KP, REXO1L10P, REXO1L6P, REXO1L9P,
RP1-169P22.2, RP1-37N7.7, RP1-66C13.2, RP11-100N3.2, RP11-105L10.1, RP11-109F19.1, RP11-121C1.1, RP11-1236K1.11, RP11-1437A8.2, RP11-144A16.5, RP11-145M9.2, RP11-157B13.1, RP11-157B13.10, RP11-157B13.14, RP11-157F24.1, RP11-163O19.11, RP11-183E24.1, RP11-185J20.2, RP11-1O2.2, RP11-21I4.4, RP11-23E10.5, RP11-241N4.2, RP11-248E9.4, RP11-289I10.3, RP11-296L20.1,
RP11-31A23.1, RP11-324E6.8, RP11-32B5.4, RP11-332E19.1, RP11-344N17.13, RP11-344N17.2, RP11-359P14.3, RP11-373F14.1, RP11-37O16.8, RP11-390C19.1, RP11-395E19.5, RP11-404J24.1, RP11-421H10.2, RP11-432M8.4, RP11-435I10.6, RP11-441G8.1, RP11-450H5.3, RP11-463J7.1, RP11-467N20.6, RP11-467N20.8, RP11-475F14.1, RP11-483E23.12, RP11-485B17.9, RP11-500K19.2, RP11-529A4.10,
RP11-529J17.5, RP11-52B19.8, RP11-534P19.1, RP11-536C10.22, RP11-536P16.11, RP11-536P16.3, RP11-539D10.1, RP11-552E4.4, RP11-552J9.13, RP11-567B20.1, RP11-586K12.5, RP11-586K12.7, RP11-627K11.5, RP11-716D19.1, RP11-726G23.6, RP11-726G23.8, RP11-733D4.2, RP11-762J3.1, RP11-932O9.3, RP3-491M17.1, RP4-655C5.7, RP5-1014O16.9, RP5-1108M17.5, RP5-1174J21.1, RP5-824H1.1
